MP:0003957 abnormal nitric oxide homeostasis
Mus musculus, Enrichr library MGI Mammalian Phenotype 2017

Set type: genes associated with a phenotype

Genes (27):
Ifng, Cav1, Pecam1, Hspa1b, Ddah1, Zfp36, Bcl3, Stat1, Mb, Cybb, Icam1, Il18, S100a1, Hprt1, Dusp1, Asl, Lbp, Apex1, Kcna5, Il13ra1, Ctnnb1, Vdr, Cd300lf, Adipoq, Slfn2,
Bmal1, P2rx4
